Organism: Homo sapiens
Source: miEAA, miRTarBase mature

microRNAs (49):
hsa-miR-106a-5p, hsa-miR-106b-5p, hsa-miR-124-3p, hsa-miR-1277-5p, hsa-miR-130b-3p, hsa-miR-17-5p, hsa-miR-20a-5p, hsa-miR-20b-5p, hsa-miR-219a-1-3p, hsa-miR-3119, hsa-miR-3136-3p, hsa-miR-3163, hsa-miR-328-3p, hsa-miR-338-5p, hsa-miR-340-5p, hsa-miR-3609, hsa-miR-3658, hsa-miR-410-3p, hsa-miR-448, hsa-miR-4509, hsa-miR-4511, hsa-miR-4698, hsa-miR-4744, hsa-miR-4796-3p, hsa-miR-4797-5p,
hsa-miR-5011-5p, hsa-miR-5087, hsa-miR-511-3p, hsa-miR-513a-5p, hsa-miR-513b-5p, hsa-miR-513c-5p, hsa-miR-514b-5p, hsa-miR-519a-3p, hsa-miR-519b-3p, hsa-miR-519c-3p, hsa-miR-519d-3p, hsa-miR-526b-3p, hsa-miR-548ah-5p, hsa-miR-548b-3p, hsa-miR-548c-3p, hsa-miR-552-5p, hsa-miR-615-3p, hsa-miR-7155-3p, hsa-miR-7856-5p, hsa-miR-8063, hsa-miR-8066, hsa-miR-8069, hsa-miR-888-5p, hsa-miR-93-5p

microRNA set: BTG3
